Organism: Candida albicans SC5314
Source: Gene Ontology annotations
Aspect: biological process
Evidence codes: IEA electronic annotation

Genes annotated directly (2):
- CAALFM_C303410CA (uncharacterized protein): acts upstream of or within, IEA
- CWH41 (Cwh41p): acts upstream of or within, IEA

Further genes annotated to more specific terms (10):
- CAALFM_C504940WA (uncharacterized protein)
- NTH1 (alpha,alpha-trehalase NTH1)
- ATC1 (alpha,alpha-trehalase)
- MAL2 (oligo-1,6-glucosidase IMA1)
- TPS1 (alpha,alpha-trehalose-phosphate synthase (UDP-forming) TPS1)
- AMS1 (alpha-mannosidase)
- TPS2 (trehalose-phosphatase)
- SUC1 (transcription factor)
- TPS3 (trehalose 6-phosphate synthase/phosphatase complex subunit)
- UGP1 (UTP glucose-1-phosphate uridylyltransferase)

GO term: oligosaccharide metabolic process
The chemical reactions and pathways involving oligosaccharides, molecules with between two and (about) 20 monosaccharide residues connected by glycosidic linkages.
Identifier: GO:0009311
Synonyms: oligosaccharide metabolism
Parent terms: is a carbohydrate metabolic process
Child terms with annotated genes: disaccharide metabolic process (9); oligosaccharide biosynthetic process (4); oligosaccharide catabolic process (6)
